STING mediated induction of host immune responses
Rattus norvegicus, Reactome, Enrichment Map gene sets

Identifier: R-RNO-1834941.1
Note: members projected from human orthologs

Genes (7):
- Ddx41 (DEAD-box helicase 41)
- Dtx4 (deltex E3 ubiquitin ligase 4)
- Irf3 (interferon regulatory factor 3)
- Nlrp4 (NLR family, pyrin domain containing 4)
- Stat6 (signal transducer and activator of transcription 6)
- Sting1 (stimulator of interferon response cGAMP interactor 1)
- Tbk1 (TANK-binding kinase 1)
